# muscle glycogen storage disease

Organism: Rattus norvegicus
Source: Rat Genome Database disease ontology annotations
Evidence codes: ISO sequence orthology

A glycogen storage disease charaterized by childhood-onset condition with exercise intolerance, arrhythmia, cardiomyopathy, and sudden death that has material basis in homozygous mutation in the GYS1 gene which encodes muscle glycogen synthase, on chromosome 19q13.

Genes annotated directly (1):
- Gys1 (glycogen synthase 1): ISO from CTD; ISO from OMIM; ISO from ClinVar PMID:16199547

Identifier: DOID:0061272
Synonyms: Glycogen Storage Disease 0, Muscle; GLYCOGEN STORAGE DISEASE DUE TO MUSCLE AND HEART GLYCOGEN SYNTHASE DEFICIENCY; GSD 0b; GSD0B; GYS1-RELATED CONDITION; Muscle Glycogen Synthase Deficiency
Parent terms: is a autosomal recessive disease; is a glycogen storage disease
